Organism: Homo sapiens
Source: RegNetwork

Targets (1):
- LDB1 (LIM domain binding 1)

Regulator: SSBP3 (single stranded DNA binding protein 3)
